Organism: Homo sapiens
Source: Enrichr library CellMarker 2024
Set type: marker genes of a cell type
Resource: http://bio-bigdata.hrbmu.edu.cn/CellMarker/

Genes (11):
CAPS, DNAH12, DNAH5, FOXJ1, LRRIQ1, LZTFL1, MLF1, SNTN, TPPP3, TSPAN1, TUBB4B

Gene set: Ciliated Cell Airway Epithelium Human
